Organism: Mus musculus
Source: Gene Ontology annotations
Aspect: cellular component
Evidence codes: IBA biological aspect of ancestor; IEA electronic annotation; ISO sequence orthology; ISS sequence or structural similarity

Genes annotated directly (12):
- Acp3 (acid phosphatase 3): located in, ISO; IEA
- Gcnt1 (glucosaminyl (N-acetyl) transferase 1, core 2): located in, ISS; IEA; ISO
- Ggta1 (glycoprotein galactosyltransferase alpha 1, 3): located in, ISS; ISO
- Golga5 (golgin A5): is active in, IBA | located in, IEA; ISO
- Golph3: located in, ISS; IEA; ISO
- Golph3l: located in, ISS
- Hspd1 (heat shock protein 1 (chaperonin)): located in, ISO; IEA
- Lyset (lysosomal enzyme trafficking factor): located in, IEA; ISO
- Rab30 (RAB30, member RAS oncogene family): is active in, IBA | located in, ISS; IEA; ISO
- Rab34 (RAB34, member RAS oncogene family): is active in, IBA | located in, ISO
- Sorl1 (sortilin-related receptor, LDLR class A repeats-containing): located in, ISS; IEA; ISO
- Stx16 (syntaxin 16): located in, IEA; ISO

Genes annotated directly: located in, ISO (6):
Bet1, Cit, Cttn, Furin, Pld1, Sis

Further genes annotated to more specific terms (103):
Slc30a5, Scfd1, Yipf1, Tmed3, Cog3, Golga3, Golga2, Gorasp2, Man2a1, Chpf2, Tmem115, Necab3, Gal3st3, Fut1, Rab21, Yipf2, Csgalnact1, B4galt7, Galnt3, Abo, Fut7, Fut4, B3galt6, Galnt1, Pitpnm1,
Bcap31, H2-D1, Lyz1, Mgat3, St3gal4, Yipf6, B4galt5, Chsy3, B4galt6, Golt1a, Gltd3, Gosr1, Aph1a, Nagpa, Sar1b, H2-Q2, Gal3st2, St6gal1, B4galt1, Csgalnact2, H2-Q4, H2-Q10, Llgl1, B4galt2, Nucb2,
Nucb1, Nsg1, Fut2b, Atp2c1, Inpp5e, Hace1, Psenen, Gal3st4, Tmed2, Smpd3, St3gal2, Nsg2, Mob4, Glg1, Sort1, H2-Q1, Iigp1, Chsy1, H2-Q8, Slc30a7, Lyz2, St6gal2, H2-T23, Xylt1, Golim4,
Gbf1, Galnt2, A3galt2, Gphr, B4galnt3, Uxs1, Tmem87a, Pcsk5, Asap2, Sar1a, St3gal3, B4galnt4, H2-Q7, Fut8, Cant1, Fut2, Arap1, H2-Q6, H2-K1, Tmem59, B4galt3, H2-L, Tmem87b, Sgms1, Chpf,
Hid1, Atl1, St3gal1

GO term: Golgi cisterna
Any of the thin, flattened membrane-bounded compartments that form the central portion of the Golgi complex.
Identifier: GO:0031985
Synonyms: Golgi apparatus cisterna
Parent terms: is a Golgi apparatus subcompartment; part of Golgi stack
Child terms with annotated genes: Golgi cis cisterna (16); Golgi trans cisterna (10); Golgi medial cisterna (26); Golgi cisterna membrane (76)
